Organism: Mus musculus
Source: miEAA, miRPathDB GO Molecular function mature

microRNAs (4):
- mmu-miR-488-3p
- mmu-miR-323-3p
- mmu-miR-669g
- mmu-miR-33-5p

microRNA set: potassium ion transmembrane transporter activity
